GO term: phosphatidylinositol phosphate binding
Species: Caenorhabditis elegans
Database: Gene Ontology annotations
Description: Binding to phosphatidylinositol phosphate.
Identifier: GO:1901981
Parent terms: is a phospholipid binding
Child terms with annotated genes: phosphatidylinositol-4,5-bisphosphate binding (15); phosphatidylinositol-3,4,5-trisphosphate binding (8); phosphatidylinositol-5-phosphate binding (4); phosphatidylinositol-3-phosphate binding (15); phosphatidylinositol-4-phosphate binding (8); phosphatidylinositol-3,5-bisphosphate binding (4)
Aspect: molecular function
Evidence codes: IBA biological aspect of ancestor

Genes annotated directly: enables, IBA (4):
- tag-138 (ENTH domain-containing protein)
- Y56A3A.16 (Rubicon Homology domain-containing protein)
- hipr-1 (Huntington interacting protein related 1)
- rme-4 (UDENN domain-containing protein)

Further genes annotated to more specific terms (37):
ipla-1, K10B4.3, unc-31, wdfy-2, aka-1, atg-2, akt-2, hgrs-1, F55D12.2, snx-3, ced-12, akt-1, vps-36, hum-5, unc-104, cnt-1, Y47G6A.18, snx-1, bbs-5, ZK632.12, lst-4, viln-1, snx-27, eea-1, sec-3,
unc-11, F23H11.4, zfyv-19, atg-18, mtm-1, sinh-1, sgk-1, epg-6, fli-1, gsnl-1, lst-2, exoc-7
